# inflammatory bowel disease

Organism: Saccharomyces cerevisiae S288C
Source: Alliance of Genome Resources disease annotations
Evidence codes: IEA electronic annotation; ISS sequence or structural similarity

An intestinal disease characterized by inflammation located in all parts of digestive tract.

Associated genes (11):
- GTT2 (glutathione transferase GTT2): implicated via orthology, IEA based on GSTT1 (Hsa)
- YPT32 (Rab family GTPase YPT32): implicated via orthology, IEA based on Rab11 (Dme)
- MET13 (methylenetetrahydrofolate reductase (NAD(P)H) MET13): implicated via orthology, IEA based on MTHFR (Hsa)
- SMF1 (divalent metal ion transporter SMF1): implicated via orthology, IEA based on SLC11A1 (Hsa)
- PHO8 (alkaline phosphatase PHO8): implicated via orthology, IEA based on ALPI (Hsa)
- SMF2 (divalent metal ion transporter SMF2): implicated via orthology, IEA based on SLC11A1 (Hsa)
- MET12 (methylenetetrahydrofolate reductase (NAD(P)H) MET12): implicated via orthology, IEA based on MTHFR (Hsa)
- KAR2 (Hsp70 family ATPase KAR2): marker via orthology, IEA based on HSPA5 (Hsa)
- YPT31 (Rab family GTPase YPT31): implicated via orthology, IEA based on Rab11 (Dme)
- VMS1 (Vms1p): implicated, ISS based on ANKZF1 (Hsa) PMID:28302725
- SMF3 (putative divalent metal ion transporter SMF3): implicated via orthology, IEA based on SLC11A1 (Hsa)

Further genes annotated to more specific terms (31):
RSC2, CTA1, FUS3, RSC1, HSF1, CTT1, GPA1, NMA111, FAB1, YVC1, GZF3, GPA2, GAT1, STE6, CAR1, AQY3, FRE8, ABF2, SCH9, HMX1, ATP16, ATP1, PTP1, FRE5, FPS1,
AIM14, SSE2, SSE1, RHO1, MSH2, KSS1

Identifier: DOID:0050589
Synonyms: inflammatory bowel diseases
Parent terms: is a gastroenteritis; is a intestinal disease
Child terms with annotated genes: colitis (30); inflammatory bowel disease 12 (2); inflammatory bowel disease 13 (1); Crohn's disease (15)
